Gene list: Headache Disorders, Secondary
Species: Homo sapiens
Database: Harmonizome dataset HuGE Navigator Gene-Phenotype Associations
Set type: phenotype
Association: gene-phenotype associations by automated GWAS curation
Measurement: genetic association by text-mining

Genes (10):
- ACE (angiotensin I converting enzyme)
- COMT (catechol-O-methyltransferase)
- DRD2 (dopamine receptor D2)
- HTR1A (5-hydroxytryptamine receptor 1A)
- HTR1B (5-hydroxytryptamine receptor 1B)
- HTR2A (5-hydroxytryptamine receptor 2A)
- HTR6 (5-hydroxytryptamine receptor 6)
- MTHFR (methylenetetrahydrofolate reductase)
- SLC6A4 (solute carrier family 6 member 4)
- TPH2 (tryptophan hydroxylase 2)
